STYK1 (STY kinase 1)
Homo sapiens, KEA3, Cheng.KSIN library

Content: kinase-substrate interactions compiled by Cheng and colleagues

Substrates (9):
MTA1, ABI2, FRK, OTUD7B, GNA12, MLX, CSRP3, CTTN, MBNL3
